arachidonate 5-lipoxygenase activity
Canis lupus familiaris, Gene Ontology annotations

Catalysis of the reaction: (5Z,8Z,11Z,14Z)-eicosatetraenoate + O2 = H2O + leukotriene A4.

Identifier: GO:0004051
Parent terms: is a oxidoreductase activity, acting on single donors with incorporation of molecular oxygen, incorporation of two atoms of oxygen
Aspect: molecular function
Evidence codes: IBA biological aspect of ancestor; IEA electronic annotation

Genes annotated directly (1):
- ALOX5 (arachidonate 5-lipoxygenase): enables, IEA; IBA
